Set: Uveitis
Species: Homo sapiens
Database: Enrichr library DisGeNET
Set type: genes associated with a disease
Resource: https://www.disgenet.org

Genes (129):
- ACAD8 (acyl-CoA dehydrogenase family member 8)
- ACAN (aggrecan)
- ADA (adenosine deaminase)
- ADM (adrenomedullin)
- AIF1 (allograft inflammatory factor 1)
- AIMP1 (aminoacyl tRNA synthetase complex interacting multifunctional protein 1)
- AIRE (autoimmune regulator)
- ALB (albumin)
- ALKBH1 (alkB homolog 1, histone H2A dioxygenase)
- ANGPT1 (angiopoietin 1)
- ANXA1 (annexin A1)
- AOC3 (amine oxidase copper containing 3)
- AQP1 (aquaporin 1 (Colton blood group))
- AQP4 (aquaporin 4)
- ARG1 (arginase 1)
- ASS1 (argininosuccinate synthase 1)
- ATF7IP (activating transcription factor 7 interacting protein)
- BAS (Beta-adrenergic stimulation, response to)
- BTNL2 (butyrophilin like 2)
- CA5A (carbonic anhydrase 5A)
- CALB2 (calbindin 2)
- CAPN5 (calpain 5)
- CAV1 (caveolin 1)
- CAV2 (caveolin 2)
- CCL2 (C-C motif chemokine ligand 2)
- CCL5 (C-C motif chemokine ligand 5)
- CCR5 (C-C motif chemokine receptor 5)
- CD14 (CD14 molecule)
- CD46 (CD46 molecule)
- CDR3 (Cerebellar degeneration-related autoantigen-3)
- CFH (complement factor H)
- CFI (complement factor I)
- CISH (cytokine inducible SH2 containing protein)
- CKB (creatine kinase B)
- CRYAA (crystallin alpha A)
- CRYBB2 (crystallin beta B2)
- CX3CL1 (C-X3-C motif chemokine ligand 1)
- CX3CR1 (C-X3-C motif chemokine receptor 1)
- CXCL10 (C-X-C motif chemokine ligand 10)
- CXCL12 (C-X-C motif chemokine ligand 12)
- CXCR4 (C-X-C motif chemokine receptor 4)
- CYP24A1 (cytochrome P450 family 24 subfamily A member 1)
- CYP27B1 (cytochrome P450 family 27 subfamily B member 1)
- DBP (D-box binding PAR bZIP transcription factor)
- DNASE1L3 (deoxyribonuclease 1L3)
- ESD (esterase D)
- ETS1 (ETS proto-oncogene 1, transcription factor)
- FAS (Fas cell surface death receptor)
- FOXP3 (forkhead box P3)
- GC (GC vitamin D binding protein)
- GRB10 (growth factor receptor bound protein 10)
- HLA-A (major histocompatibility complex, class I, A)
- HLA-B (major histocompatibility complex, class I, B)
- HLA-C (major histocompatibility complex, class I, C)
- HLA-DQA1 (major histocompatibility complex, class II, DQ alpha 1)
- HLA-DQB1 (major histocompatibility complex, class II, DQ beta 1)
- HLA-DRB1 (major histocompatibility complex, class II, DR beta 1)
- HSPA1L (heat shock protein family A (Hsp70) member 1 like)
- HSPA9 (heat shock protein family A (Hsp70) member 9)
- ICAM1 (intercellular adhesion molecule 1)
- ICOS (inducible T cell costimulator)
- IFNA1 (interferon alpha 1)
- IFNA13 (interferon alpha 13)
- IFNG (interferon gamma)
- IFNL2 (interferon lambda 2)
- IKBKG (inhibitor of nuclear factor kappa B kinase regulatory subunit gamma)
- IL10 (interleukin 10)
- IL15 (interleukin 15)
- IL17A (interleukin 17A)
- IL17D (interleukin 17D)
- IL18 (interleukin 18)
- IL1A (interleukin 1 alpha)
- IL1B (interleukin 1 beta)
- IL1RN (interleukin 1 receptor antagonist)
- IL2 (interleukin 2)
- IL22 (interleukin 22)
- IL23A (interleukin 23 subunit alpha)
- IL23R (interleukin 23 receptor)
- IL27 (interleukin 27)
- IL6 (interleukin 6)
- IL6ST (interleukin 6 cytokine family signal transducer)
- IRF5 (interferon regulatory factor 5)
- KCNJ10 (potassium inwardly rectifying channel subfamily J member 10)
- LOC105369230
- MC5R (melanocortin 5 receptor)
- MIR146A (microRNA 146a)
- MIR155 (microRNA 155)
- MYD88 (MYD88 innate immune signal transduction adaptor)
- MYDGF (myeloid derived growth factor)
- NLRC4 (NLR family CARD domain containing 4)
- NLRP1 (NLR family pyrin domain containing 1)
- NLRP3 (NLR family pyrin domain containing 3)
- NOD2 (nucleotide binding oligomerization domain containing 2)
- NR3C1 (nuclear receptor subfamily 3 group C member 1)
- NR3C2 (nuclear receptor subfamily 3 group C member 2)
- OPN1SW (opsin 1, short wave sensitive)
- P2RY2 (purinergic receptor P2Y2)
- POMC (proopiomelanocortin)
- PSMB9 (proteasome 20S subunit beta 9)
- RBM45 (RNA binding motif protein 45)
- RBP3 (retinol binding protein 3)
- RELA (RELA proto-oncogene, NF-kB subunit)
- RLBP1 (retinaldehyde binding protein 1)
- RPE (ribulose-5-phosphate-3-epimerase)
- SAG (S-antigen visual arrestin)
- SERPINA1 (serpin family A member 1)
- SERPINF1 (serpin family F member 1)
- SGSM3 (small G protein signaling modulator 3)
- SIRT1 (sirtuin 1)
- SNCB (synuclein beta)
- SOCS1 (suppressor of cytokine signaling 1)
- SOCS5 (suppressor of cytokine signaling 5)
- SOD2 (superoxide dismutase 2)
- STAT1 (signal transducer and activator of transcription 1)
- STAT3 (signal transducer and activator of transcription 3)
- TBX21 (T-box transcription factor 21)
- THBD (thrombomodulin)
- TICAM1 (TIR domain containing adaptor molecule 1)
- TJP1 (tight junction protein 1)
- TLR2 (toll like receptor 2)
- TLR4 (toll like receptor 4)
- TM7SF2 (transmembrane 7 superfamily member 2)
- TNF (tumor necrosis factor)
- TNFRSF1A (TNF receptor superfamily member 1A)
- TRAF1 (TNF receptor associated factor 1)
- TRAF5 (TNF receptor associated factor 5)
- TRIB2 (tribbles pseudokinase 2)
- TRIM69 (tripartite motif containing 69)
- VIP (vasoactive intestinal peptide)
